Organism: Danio rerio
Source: Alliance of Genome Resources disease annotations
Evidence codes: IEA electronic annotation

Associated genes (1):
- dnah7 (dynein, axonemal, heavy chain 7): implicated via orthology, IEA based on DNAH7 (Hsa)

Disease: primary ciliary dyskinesia 50
A primary ciliary dyskinesia characterized by chronic sinusitis, bronchitis, and male infertility with markedly reduced progressive motility and multiple morphologic abnormalities of the flagella resulting from defects or loss of the inner dynein arms of the sperm flagella that has material basis in homozygous or compound heterozygous mutation in the DNAH7 gene on chromosome 2q32.
Identifier: DOID:0070763
Synonyms: CILD50; DNAH7-related condition
Parent terms: is a autosomal recessive disease; is a primary ciliary dyskinesia
